ST18 (ST18 C2H2C-type zinc finger transcription factor)
Homo sapiens, ChEA3 tissue library, liver

Content: genes co-expressed with the factor in samples of this tissue

Co-expressed genes (300):
PGM5P2, RP11-47I22.4, AC008565.1, RP11-536C10.3, SKINT1L, POTEC, RNFT2, SPINK9, SPATA31A7, CTD-2013N17.1, MAB21L3, REXO1L1P, HTN3, SLC14A2, HTN1, CCDC122, CDK4P1, CCDC144BP, RP11-614F17.1, KCNA2, CTD-2146O16.1, MTRNR2L7, NOPCHAP1, FAM228B, RP11-169L17.3,
ASTN2, CCDC144A, TMEM78, VENTXP4, CCDC171, MAML3, BAZ2B, NOS1, GRAMD4P3, INTU, MTRFR, KIAA1328, RP11-386I23.1, RP11-749H20.3, FSIP2, RP11-290L7.3, RP11-44D5.1, OPRD1, CIMIP5, STK3, MIPOL1, RPAP2, SLC9A4, EFCAB6, AL023806.1,
TPM3P7, NFAT5, MKRN5P, KPNA5, RGR, POU5F2, KIR3DX1, SNTG1, OR7D2, MGAT4C, CYP4F8, RP11-526A4.1, DNAH9, TSGA10, RGMA, IZUMO2, DDX50P1, AP002962.1, TMEM182, LMNTD1, AC008072.1, ADAMTSL3, RP11-777B9.5, RPL5P7, PCDHA4,
TMEM196, SPCS2P3, CEP170P1, GAPDHP47, ZNF670-ZNF695, ANKRD62, RPL5P14, RP11-759A9.2, SLC19A4P, MTRNR2L5, HLA-DQA1, C2orf81, PARD3B, PSPN, KCNJ14, KCNA7, SERPINI2, SHISA9, CTD-2554C21.2, IQCF3, MTRNR2L6, DDX25, RPS3P7, CEP112, PRDM7,
RP1L1, LINC02898, CCT7P2, CYP4F62P, UTRN, SLC30A8, RP11-307A17.2, ANKRD36, RPL7P14, AC012066.1, UNC80, FRK, RPL5P11, C4orf17, PDZD7, ATP9B, STK33, LDHAL6CP, UNGP1, NPFFR1, TCF23, RBMX2P3, FRRS1L, EML6, CCDC169,
MCF2L2, ZNF506, CCDC172, C8orf34, KCNV1, IFNW1, AC138645.2, ZNF233, MARK2P17, VPS13B, CCDC30, CTD-2535L24.2, ASB18, ZNF586, RPS6KA5, RP11-1084J3.3, EEF1A1P5, GSTO2, ACOT11, RPL7P7, MTRNR2L1, THAP12P4, CLLU1, RP11-619A10.1, CFAP107,
PDE4D, KIF6, CHST6, AC009948.7, NKD1, ADCY2, AC019109.1, KCTD9P5, SFT2D2, RP11-325K19.2, GLB1L3, FFAR4, AC007041.2, AC018442.1, RD3, RP11-102M11.1, ZNF480, FAM161A, AC017028.1, SLC7A14, RP11-159H10.1, PHB1P6, CCL22, SAG, RP11-546M4.1,
GTF3AP5, SETP21, EPPIN, AC013410.1, RP11-1042B17.1, BNIP3P27, XKR4, BDP1, AL049794.1, CHD9, PLEKHA3, PDCL3P5, TMEM239, RIMKLBP1, AL596220.1, CSTPP1, DELEC1, TAS2R39, SEC14L6, ALDH7A1P2, ZNF704, ZNF471, MTCO1P1, FAM241A, FGF13,
KMT2C, RP11-144C15.2, CNGB1, GADL1, DNAH3, FTLP10, POTEA, SLC4A5, RBM28, CTD-2547L16.3, OPRM1, HYDIN2, MBD5, TMEM45A, NANOGP4, RP11-365D9.1, NIP7P2, FAM90A17, YWHAQP5, TPT1P8, RP11-109M19.4, RP11-805L22.2, CHRNB4, AC010886.2, MTND1P10,
KRTAP9-6, ADAM3A, DPEP1, MTHFD2P6, TBC1D8B, RBM33, RPL23AP29, KMT2E, TBC1D32, LINC02210, PDCD6IPP2, RP5-1000K24.2, ZIK1P1, ADGRD2, CMSS1, VDAC1P13, PPP5D1P, IFNWP15, RP11-107C10.1, NPAP1, ZNF829, SMG1P5, CYB5R4, ZIM2, MACROD2,
DRC11, ZDHHC15, INO80D, TMEM236, OR4A14P, MDM4, OLA1P3, MYCBPAP, HELB, ANKRD30BP2, RP11-648O15.1, ACOXL, BLOC1S6, DNTT, ZC3H11D, FFAR1, AIFM1P1, RP11-174O3.4, TMC2, SERTAD4BP, SRGAP3, RP3-477M7.6, RP11-454H13.1, AC004945.1, PPATP1,
RP1-76C18.1, XRCC2, SLC35E3, LRRC74B, PAAF1, PEAK1, GALR1, TRPM3, CCDC90B, RPL35P3, ZFHX4, LRRC57, CYB5R5, NEDD4, ZNF804B, METTL8, POTEH, RP11-1070B7.3, AC073065.3, KMT2A, RP11-241F15.3, RP11-484L7.1, ZNF157, MTND5P28, RP11-597D13.7
